cell wall macromolecule catabolic process
Escherichia coli K-12, Gene Ontology annotations

The chemical reactions and pathways resulting in the breakdown of macromolecules that form part of a cell wall.

Identifier: GO:0016998
Synonyms: cellular cell wall macromolecule breakdown; cellular cell wall macromolecule catabolic process; cellular cell wall macromolecule catabolism; cellular cell wall macromolecule degradation
Parent terms: is a macromolecule catabolic process; is a cell wall macromolecule metabolic process
Aspect: biological process
Evidence codes: IEA electronic annotation

Genes annotated directly: involved in, IEA (7):
- emtA (lytic murein transglycosylase E)
- mltC (membrane-bound lytic murein transglycosylase C)
- mltF (membrane-bound lytic murein transglycosylase F)
- mpaA (murein tripeptide amidase A)
- rrrD (lysozyme)
- rrrQ (putative lysozyme)
- yegX (putative glycosyl hydrolase YegX)
